GO term: negative regulation of calcium import into the mitochondrion
Species: Mus musculus
Database: Gene Ontology annotations
Description: Any process that stops, prevents or reduces the frequency, rate or extent of calcium ion import into the mitochondrion.
Identifier: GO:0110099
Parent terms: is a regulation of calcium import into the mitochondrion; is a negative regulation of calcium ion transmembrane transport
Regulates: negatively regulates calcium import into the mitochondrion
Aspect: biological process
Evidence codes: IDA direct assay; IEA electronic annotation; ISO sequence orthology

Genes annotated directly (4):
- Akt1 (Akt serine/threonine kinase 1): involved in, ISO
- Ucp2 (uncoupling protein 2 (mitochondrial, proton carrier)): involved in, IEA; ISO
- Mcub (mitochondrial calcium uniporter dominant negative beta subunit): involved in, IDA PMID:31533452; ISO
- Vdac1 (voltage-dependent anion channel 1): involved in, IEA; ISO
